GO term: protein-DNA-RNA complex disassembly
Species: Bos taurus
Database: Gene Ontology annotations
Description: The disaggregation of a protein-DNA-RNA complex into its constituent components.
Identifier: GO:0001117
Parent terms: is a protein-DNA-RNA complex organization; is a protein-containing complex disassembly
Aspect: biological process
Evidence codes: IEA electronic annotation

Genes annotated directly (1):
- PIF1 (PIF1 5'-to-3' DNA helicase): involved in, IEA
